Organism: Bos taurus
Source: Gene Ontology annotations
Aspect: biological process
Evidence codes: IEA electronic annotation

Genes annotated directly (3):
- MTPAP (mitochondrial poly(A) polymerase): involved in, IEA
- PNPT1 (polyribonucleotide nucleotidyltransferase 1): involved in, IEA
- SUPV3L1 (Suv3 like RNA helicase): involved in, IEA

Further genes annotated to more specific terms (6):
- ANGEL2 (angel homolog 2)
- HSD17B10 (hydroxysteroid 17-beta dehydrogenase 10)
- TRMT10C (tRNA methyltransferase 10C, mitochondrial RNase P subunit)
- TRNT1 (tRNA nucleotidyl transferase 1)
- ELAC2 (elaC ribonuclease Z 2)
- ANGEL1 (angel homolog 1)

GO term: mitochondrial RNA 3'-end processing
Any process involved in forming the mature 3' end of an RNA molecule transcribed from a mitochondrial genome; occurs in the mitochondrion.
Identifier: GO:0000965
Parent terms: is a mitochondrial RNA processing; is a RNA 3'-end processing
Child terms with annotated genes: mitochondrial mRNA 3'-end processing (2); mitochondrial tRNA 3'-end processing (4)
